helicobacter infections; stomach neoplasms
Homo sapiens, Harmonizome dataset GAD Gene-Disease Associations

disease cluster belonging to disease group cancer (Genetic Association Database)

Set type: disease
Association: gene-disease associations curated from genetic association studies
Measurement: genetic association by data aggregation from genome-wide association and other genetic association studies

Genes (43):
- AGT (angiotensinogen)
- CCL22 (C-C motif chemokine ligand 22)
- CCND1 (cyclin D1)
- CDH1 (cadherin 1)
- CXCL8 (C-X-C motif chemokine ligand 8)
- GSTM1 (glutathione S-transferase mu 1)
- GSTP1 (glutathione S-transferase pi 1)
- GSTT1 (glutathione S-transferase theta 1)
- HLA-A (major histocompatibility complex, class I, A)
- HLA-B (major histocompatibility complex, class I, B)
- HLA-C (major histocompatibility complex, class I, C)
- HLA-DQA1 (major histocompatibility complex, class II, DQ alpha 1)
- HLA-DQB1 (major histocompatibility complex, class II, DQ beta 1)
- HLA-DRB1 (major histocompatibility complex, class II, DR beta 1)
- IL10 (interleukin 10)
- IL12A (interleukin 12A)
- IL17A (interleukin 17A)
- IL17F (interleukin 17F)
- IL1A (interleukin 1 alpha)
- IL1B (interleukin 1 beta)
- IL1RN (interleukin 1 receptor antagonist)
- IL4 (interleukin 4)
- IL4R (interleukin 4 receptor)
- IL5 (interleukin 5)
- IL6 (interleukin 6)
- IL7R (interleukin 7 receptor)
- LTA (lymphotoxin alpha)
- MBL2 (mannose binding lectin 2)
- MDM2 (MDM2 proto-oncogene)
- MIR146A (microRNA 146a)
- MIR196A2 (microRNA 196a-2)
- MIR499A (microRNA 499a)
- MUC1 (mucin 1, cell surface associated)
- NFE2L2 (NFE2 like bZIP transcription factor 2)
- PARP1 (poly(ADP-ribose) polymerase 1)
- PTGS2 (prostaglandin-endoperoxide synthase 2)
- SELENOS (selenoprotein S)
- TGFB1 (transforming growth factor beta 1)
- TLR2 (toll like receptor 2)
- TNF (tumor necrosis factor)
- TP53 (tumor protein p53)
- TYMS (thymidylate synthetase)
- XRCC1 (X-ray repair cross complementing 1)
